positive regulation of sphingolipid biosynthetic process
Candida tropicalis MYA-3404, Gene Ontology annotations

Any process that increases the rate, frequency or extent of sphingolipid biosynthesis. Sphingolipid biosynthesis is the chemical reactions and pathways resulting in the formation of sphingolipids, any of a class of lipids containing the long-chain amine diol sphingosine or a closely related base (a sphingoid).

Identifier: GO:0090154
Parent terms: is a positive regulation of lipid biosynthetic process; is a regulation of sphingolipid biosynthetic process
Regulates: positively regulates sphingolipid biosynthetic process
Aspect: biological process
Evidence codes: IEA electronic annotation

Genes annotated directly (1):
- NCE102 (Nce102p): acts upstream of or within, IEA
